Organism: Xenopus laevis
Source: Alliance of Genome Resources disease annotations
Evidence codes: IEA electronic annotation

Associated genes (2):
- morc2.S (MORC family CW-type zinc finger 2 S homeolog): implicated via orthology, IEA based on MORC2 (Hsa)
- morc2.L (MORC family CW-type zinc finger 2 L homeolog): implicated via orthology, IEA based on MORC2 (Hsa)

Further genes annotated to more specific terms (9):
setx.L, dcaf8.S, gan.L, rcc1.S, gan.S, tdp1.L, coa7.S, coa7.L, rcc1.L

Disease: axonal neuropathy
Identifier: DOID:7319
Parent terms: is a neuropathy
Child terms with annotated genes: infection-induced acute-onset axonal neuropathy (2); Giant Axonal Neuropathy (3); Autosomal Recessive Spinocerebellar Ataxia with Axonal Neuropathy (4)
